Hepatoma Hep-G2 BTO:0000599 HepG2 R1
Homo sapiens, Enrichr library ProteomicsDB 2020

Set type: proteins with high abundance in a cell line or tissue by mass spectrometry
Resource: https://www.proteomicsdb.org/

Genes (439):
PCYT2, SLC25A10, HYOU1, CELSR1, ALDH18A1, AIMP2, MAN1A1, SIK2, GAA, TTC21B, NDUFAB1, SEPHS2, SDC2, SLC5A3, PSAT1, ACSL3, PLOD2, GTF2IRD1, AKTIP, SEC61B, MARS2, GNPDA1, ABCD3, TPCN1, ACOX1,
ZFTRAF1, NDEL1, UFSP2, NOS1AP, AFP, PRDX6, EHHADH, TMED1, RTN3, ASAH1, PRDX3, PTOV1, IGF2BP2, ZBTB25, ACO2, ALDH1A2, RPS7, STARD13, COBLL1, FMNL2, SLC25A15, CDR2, EBP, CTNNBIP1, ARHGEF10L,
TMED5, CAT, OGFOD1, AIG1, GCHFR, GGT1, ZDHHC17, PYCR1, TFPI, PLXNB1, TMEM50A, RPS6KA3, RPL9P8, TECR, AKR1C2, ITGA1, MT-CO2, MARS1, SCAP, PPM1H, TOMM40L, TMEM38B, GPX2, ENTPD6, DHRS2,
TMEM120A, ECI1, AP4S1, MAN2A1, ARHGAP39, TFB1M, ALDH1A1, NINJ1, RCE1, RTN4, COPE, FER, FBXO22, TPP1, ASB3, TP53I3, ASRGL1, PCYOX1, MRPS9, MAOA, FAAP100, C2orf72, MPST, NCEH1, HACD3,
AK3, SNTB1, SLC41A3, TRERF1, ZCCHC3, STT3A, LAMB1, APMAP, ALDH4A1, MESD, S100P, FABP1, EIF4A2, CASZ1, FNDC3B, SEC61G, CYB5A, SGSH, ETFA, ACSL4, ENPP1, EHBP1, DHRS4, NUBPL, PDF,
NPC1, NDUFA13, HNF4A, IDH1, RSPRY1, RMND1, ADH5, PCBD1, MANBA, APOA1, ANKRD54, GLUL, FDXR, MAPK1, SLC30A7, MDH1, LMAN1, ARSA, COX6A1, GLB1, WDR12, MACROH2A2, OLA1, AMBP, SDF4,
SHPRH, AUH, TTC38, FTH1, HSD17B11, ACSS1, ADAT1, CTH, SLC31A1, GGCX, IGF2R, POFUT1, ACADSB, EPDR1, EML4, STRN3, PGM3, DDAH1, ACOT8, FITM2, TM9SF1, PLBD2, GALM, CNPY2, LSM5,
ATRN, STBD1, PM20D2, CPPED1, APOC3, VPS54, PSRC1, ERG28, BCOR, GAS2, NUTF2, SELENOT, PEG10, QDPR, ATP6V1B2, SREBF2, TNRC18, ERLIN1, EIF1B, FXN, PLIN2, SERPINA1, SEC13, SDHC, FUCA2,
ALDH2, SLC7A6, PC, TTL, NANS, PSPH, RTTN, ECI2, TXNDC5, AKR1C3, DHX35, NDUFS8, PHF12, NDUFA11, USP6NL, PIPOX, SETX, PNPO, PEBP1, EIF1, RPS27L, CTSA, GLUD1, IARS2, TRAM1,
SNX14, SLC39A14, TSN, ALG9, ACSS3, MTCH2, ALDH1B1, PECR, APEX1, GPT2, IKBIP, TMT1A, CEP164, LATS1, QSOX2, HIGD2A, NIPA2, CPD, PCK2, VTA1, HSD17B12, GOT1, ENTPD5, PTP4A1, PHF21A,
XYLB, ATP6V1A, PLA2G15, NDRG2, TCEA3, AFF1, WDR20, HNMT, TF, HNRNPLL, TRAM2, NME2P1, ACSF2, DPP4, CYP20A1, DGAT1, MT-CO1, HADHA, CHPT1, PCCA, FBL, QPRT, GGH, UFM1, PHGDH,
GMDS, SUCLG1, SLC25A1, UBFD1, MANSC1, SERPINF1, NDUFS2, LMAN2L, SULT1A1, CNP, ABCB1, SPCS1, BCAM, RNF149, NAPB, A2M, MT-ND1, MOGS, C6orf120, ITGB8, ATP1B1, MTX3, SULT1A3, NHLRC3, SFXN5,
FTL, CTSD, HSD17B2, ERP29, LAMA5, ITIH2, EPC1, PPT2, DCXR, AK4, FARP1, NIPSNAP1, ACOT2, SPTBN1, NOP58, PCMT1, CBFA2T2, ARSL, CUTA, HADHB, LMTK2, PNPLA2, GLS, SERPINA3, PUS10,
HMGA2, MRPS18C, ALDH7A1, GSTT1, IER3IP1, DAD1, AGMAT, KHK, SEC23A, FCER1G, KRTCAP2, KDM6A, ANKRD46, DOCK4, CYB5B, BARD1, PRCP, ADH6, FHIP1A, APOB, BKGD, WFS1, AKR1B1, NDUFS3, GFPT1,
ACP1, LARP6, SOD2, TRIM27, ARSB, CSPP1, DHX15, CPVL, ACY1, GAMT, TNRC6C, PON2, IGF2BP1, FKBP1A, ZBTB2, FAM169A, TXNDC12, AHCY, SURF4, HGD, SLC61A1, GSTO1, REEP6, MGRN1, ELP1,
TGFBR2, AIFM2, NFU1, WDR77, POR, REST, AKR1D1, ARG2, USP11, CES2, TUFM, SLC38A2, CLDN1, ALDH5A1, H1-0, ABAT, CYP27A1, SPR, PKLR, ANK2, PRMT5, RPL26L1, UGDH, SLC23A2, EPHX1,
PLXNA2, LYST, FBXO2, RBFA, ACAT2, RPN2, RHOB, SLC2A1, SLC35A3, CES1, NOC4L, TNFRSF10B, COX20, OPLAH, POLI, CTDNEP1, ATP1A1, MRPL4, HAGH, DHCR24, NOP56, CRYL1, AHDC1, PSME1, SARDH,
RMDN2, GBA2, EVI5, ALG2, ATG9A, ESD, SENP6, MGST1, NEU1, GDPD1, LPCAT3, SSB, DNAJC16, CLGN
